MS4A1 (Homo sapiens): relations recorded in curated interaction databases

MS4A1 interacts with ACKR2 (IntAct/BioGRID) [PMID 32296183]; AQP6 (IntAct/BioGRID) [PMID 32296183]; ATG16L1 (BioGRID) [PMID 30196744]; CCAT1 (BioGRID) [PMID 34431227]; CD40 (BioGRID/HPRD) [PMID 9933087]; CD53 (HPRD) [PMID 8816400]; CD81 (HPRD) [PMID 8816400]; CD82 (HPRD) [PMID 8816400]; CERS4 (IntAct/BioGRID) [PMID 32296183]; CLEC14A (IntAct/BioGRID) [PMID 32296183]; CREB3 (IntAct/BioGRID) [PMID 21516116, 31515488]; CREB3L1 (IntAct/BioGRID) [PMID 32296183]; CSNK2A1 (HPRD) [PMID 7678037]; CSNK2A2 (HPRD) [PMID 7678037]; FAM209A (IntAct/BioGRID) [PMID 32296183]; FCRL3 (IntAct/BioGRID) [PMID 32296183]; FMNL1 (BioGRID) [PMID 23182705]; FYN (BioGRID/HPRD) [PMID 7545683]; GORAB (IntAct/BioGRID) [PMID 32296183]; GPR42 (IntAct/BioGRID) [PMID 32296183]; HLA-A (HPRD) [PMID 8816400]; HLA-DRA (BioGRID) [PMID 20458337, 22167754]; HLA-DRB1 (BioGRID) [PMID 20458337]; HLA-DRB3 (BioGRID) [PMID 20458337]; HLA-DRB4 (BioGRID) [PMID 20458337].
MS4A1 interacts with HLA-DRB5 (BioGRID) [PMID 20458337]; HSD17B11 (IntAct/BioGRID) [PMID 32296183]; HSD17B13 (IntAct/BioGRID) [PMID 32296183]; IGHD (IntAct) [PMID 24963139]; IGHM (IntAct) [PMID 24963139]; IL7R (IntAct/BioGRID) [PMID 32296183]; KASH5 (IntAct/BioGRID) [PMID 25416956]; LCK (BioGRID/HPRD) [PMID 7545683]; LEUTX (IntAct/BioGRID) [PMID 32296183]; LMNA (BioGRID) [PMID 24623722]; LYN (HPRD) [PMID 7545683]; MDM2 (BioGRID) [PMID 24583282]; MFSD14B (IntAct/BioGRID) [PMID 32296183]; MMD (IntAct/BioGRID) [PMID 32296183]; MTIF3 (IntAct/BioGRID) [PMID 32296183]; PRDM1 (BioGRID) [PMID 22167754]; REEP2 (IntAct/BioGRID) [PMID 32296183]; REEP4 (IntAct/BioGRID) [PMID 32296183]; RNF19B (IntAct/BioGRID) [PMID 32296183]; RNF5 (IntAct/BioGRID) [PMID 32296183]; SLC10A1 (IntAct/BioGRID) [PMID 32296183]; SLC10A6 (IntAct/BioGRID) [PMID 32296183]; SLC18A1 (IntAct/BioGRID) [PMID 32296183]; SLC35C2 (IntAct/BioGRID) [PMID 32296183]; THAP4 (IntAct/BioGRID) [PMID 32296183].
MS4A1 interacts with TMEM31 (BioGRID) [PMID 32296183]; TMEM72 (IntAct/BioGRID) [PMID 32296183]; TMEM82 (BioGRID) [PMID 32296183]; TMPPE (IntAct/BioGRID) [PMID 32296183]; TMX2 (IntAct/BioGRID) [PMID 32296183]; TSPO2 (IntAct/BioGRID) [PMID 32296183]; YWHAB (BioGRID) [PMID 35271311]; YWHAE (BioGRID) [PMID 35271311]; YWHAG (BioGRID) [PMID 35271311]; YWHAH (BioGRID) [PMID 35271311]; YWHAQ (BioGRID) [PMID 35271311]; YWHAZ (BioGRID) [PMID 35271311].
MS4A1 is in a complex with FYN (CORUM) [PMID 7545683]; LCK (CORUM) [PMID 7545683]; LYN (CORUM) [PMID 7545683].